Organism: Arabidopsis thaliana
Source: Gene Ontology annotations
Aspect: molecular function
Evidence codes: IDA direct assay

Genes annotated directly (1):
- AT1G05910 (cell division cycle protein 48-related / CDC48-like protein): enables, IDA PMID:27273316

GO term: histone H4 reader activity
A histone reader that specifically binds either to an unmodified histone H4 or a form modified by a post-translational modification on a specific residue. The most common PTMs on histones are methylation, acetylation and phosphorylation.
Identifier: GO:0140008
Parent terms: is a histone reader activity
